Gene list: PMC6548002 F5
Species: Homo sapiens
Database: Enrichr library PFOCR Pathways 2023
Study: PMC6548002
Set type: genes read from a pathway figure of a published paper
Resource: https://pfocr.wikipathways.org/

Genes (12):
MYC, SRC, DNER, PTEN, ZEB1, PTN, FGF2, GIT1, ERBB4, PTPRZ1, NRCAM, IL34
